Disease: osteosarcoma
Species: Mus musculus
Database: Alliance of Genome Resources disease annotations
Description: A bone sarcoma that is located in bone that has material basis in cells of mesenchymal origin. It usually involves bones and less frequently extraosseous sites. It often involves the long bones (particularly distal femur, proximal tibia, and proximal humerus).
Identifier: DOID:3347
Synonyms: OSRC; OSTEOBLASTIC OSTEOSARCOMA; osteogenic sarcoma; osteogenic sarcomas; osteoid sarcoma; osteosarcomas
Parent terms: is a bone sarcoma; is a Bone Tissue Neoplasms
Child terms with annotated genes: localized osteosarcoma (1); bone osteosarcoma (1)
Evidence codes: IEA electronic annotation; TAS traceable author statement

Associated genes (40):
- Il3 (interleukin 3): implicated via orthology, IEA based on Il3 (Rno)
- Nob1 (NIN1/RPN12 binding protein 1 homolog): implicated via orthology, IEA based on NOB1 (Sce)
- Ercc1 (excision repair cross-complementing rodent repair deficiency, complementation group 1): implicated via orthology, IEA based on ERCC1 (Hsa)
- Cdc5lrt9 (cell division cycle 5 like, retrotransposed 9): implicated via orthology, IEA based on CDC5L (Hsa)
- Mir494 (microRNA 494): implicated via orthology, IEA based on MIR494 (Hsa)
- Alpi (alkaline phosphatase, intestinal): implicated via orthology, IEA based on PHO8 (Sce)
- Alpl (alkaline phosphatase, liver/bone/kidney): implicated via orthology, IEA based on PHO8 (Sce)
- Pth (parathyroid hormone): implicated via orthology, IEA based on PTH (Hsa)
- Cdc5lrt10 (cell division cycle 5 like, retrotransposed 10): implicated via orthology, IEA based on CDC5L (Hsa)
- Cdc5lrt8 (cell division cycle 5 like, retrotransposed 8): implicated via orthology, IEA based on CDC5L (Hsa)
- Ddr1 (discoidin domain receptor family, member 1): marker via orthology, IEA based on DDR1 (Hsa) | implicated via orthology, IEA based on DDR1 (Hsa)
- Hsd17b10 (hydroxysteroid (17-beta) dehydrogenase 10): marker via orthology, IEA based on HSD17B10 (Hsa)
- Chek2 (checkpoint kinase 2): implicated via orthology, IEA based on CHEK2 (Hsa)
- Ptprb (protein tyrosine phosphatase receptor type B): marker via orthology, IEA based on PTPRB (Hsa)
- Alppl2 (alkaline phosphatase, placental-like 2): implicated via orthology, IEA based on PHO8 (Sce)
- Cdc5lrt1 (cell division cycle 5 like, retrotransposed 1): implicated via orthology, IEA based on CDC5L (Hsa)
- Efemp2 (epidermal growth factor-containing fibulin-like extracellular matrix protein 2): implicated via orthology, IEA based on EFEMP2 (Hsa)
- Cxcr4 (C-X-C motif chemokine receptor 4): implicated via orthology, IEA based on CXCR4 (Hsa)
- Mthfr (methylenetetrahydrofolate reductase): implicated via orthology, IEA based on MTHFR (Hsa)
- Cdc5lrt5 (cell division cycle 5 like, retrotransposed 5): implicated via orthology, IEA based on CDC5L (Hsa)
- E2f1 (E2F transcription factor 1): marker via orthology, IEA based on E2F1 (Hsa) | implicated via orthology, IEA based on E2F1 (Hsa)
- Cited2 (Cbp/p300-interacting transactivator, with Glu/Asp-rich carboxy-terminal domain, 2): implicated via orthology, IEA based on Cited2 (Rno)
- Egr1 (early growth response 1): marker via orthology, IEA based on EGR1 (Hsa)
- Pramel13 (PRAME like 13): marker via orthology, IEA based on PRAME (Hsa)
- Gstm5 (glutathione S-transferase, mu 5): implicated via orthology, IEA based on GSTM3 (Hsa)
- Rb1 (RB transcriptional corepressor 1): implicated via orthology, IEA based on RB1 (Hsa)
- Serpinf1 (serine (or cysteine) peptidase inhibitor, clade F, member 1): implicated via orthology, IEA based on SERPINF1 (Hsa)
- Cdc5lrt7 (cell division cycle 5 like, retrotransposed 7): implicated via orthology, IEA based on CDC5L (Hsa)
- Lzic (leucine zipper and CTNNBIP1 domain containing): marker via orthology, IEA based on Lzic (Rno)
- Akap12 (A kinase anchor protein 12): marker via orthology, IEA based on Akap12 (Rno)
- Brca2 (breast cancer 2, early onset): implicated via orthology, IEA based on Brca2 (Rno)
- Cbl (Cbl proto-oncogene): marker via orthology, IEA based on CBL (Hsa)
- Msh2 (mutS homolog 2): marker via orthology, IEA based on MSH2 (Hsa)
- Msh6 (mutS homolog 6): marker via orthology, IEA based on MSH6 (Hsa)
- Ezh2 (enhancer of zeste 2 polycomb repressive complex 2 subunit): implicated via orthology, IEA based on EZH2 (Hsa)
- Cdc5lrt6 (cell division cycle 5 like, retrotransposed 6): implicated via orthology, IEA based on CDC5L (Hsa)
- Akp3 (alkaline phosphatase 3, intestine, not Mn requiring): implicated via orthology, IEA based on PHO8 (Sce)
- Trp53 (transformation related protein 53): implicated, TAS (Trp53<tm1Brn>) PMID:23486187; TAS (Tg(tetO-RNAi:Trp53)ASlowe) PMID:23486187 | implicated via orthology, IEA based on TP53 (Hsa), Tp53 (Rno)
- Cdc5l (cell division cycle 5-like): implicated via orthology, IEA based on CDC5L (Hsa)
- Cdc5lrt4 (cell division cycle 5 like, retrotransposed 4): implicated via orthology, IEA based on CDC5L (Hsa)

Further genes annotated to more specific terms (1):
Ccng1
